Disease: congenital nonspherocytic hemolytic anemia 9
Species: Saccharomyces cerevisiae S288C
Database: Alliance of Genome Resources disease annotations
Description: A congenital nonspherocytic hemolytic anemia that has material basis in hemizygous or heterozygous mutation in the GATA1 gene on chromosome Xp11.
Identifier: DOID:0051008
Synonyms: CNSHA9; HAEADA; Hemolytic Anemia due to Elevated Adenosine Deaminase; Hemolytic Anemia due to Elevated Erythrocyte ADA
Parent terms: is a X-linked recessive disease; is a congenital nonspherocytic hemolytic anemia
Evidence codes: IEA electronic annotation

Associated genes (2):
- GAT1 (Gat1p): implicated via orthology, IEA based on GATA1 (Hsa)
- GZF3 (Gzf3p): implicated via orthology, IEA based on GATA1 (Hsa)
